L-cystine transport
Mus musculus, Gene Ontology annotations

The directed movement of L-cystine (also known as dicysteine) into, out of or within a cell, or between cells, by means of some agent such as a transporter or pore.

Identifier: GO:0015811
Parent terms: is a sulfur amino acid transport; is a neutral amino acid transport; is a L-amino acid transport; is a modified amino acid transport
Aspect: biological process
Evidence codes: IBA biological aspect of ancestor; IDA direct assay; IEA electronic annotation; IMP mutant phenotype; ISO sequence orthology; ISS sequence or structural similarity

Genes annotated directly (6):
- Slc7a11 (solute carrier family 7 (cationic amino acid transporter, y+ system), member 11): involved in, IMP PMID:16037214; ISS; IEA; ISO
- Slc7a13 (solute carrier family 7, (cationic amino acid transporter, y+ system) member 13): involved in, IDA PMID:26739563
- Ctns (cystinosis, nephropathic): acts upstream of or within, IDA PMID:12370309; IMP PMID:12370309; IMP (occurs in forebrain) PMID:17977621; IMP (occurs in cerebellum) PMID:17977621; 4 more | involved in, ISO; IEA
- Slc1a4 (solute carrier family 1 (glutamate/neutral amino acid transporter), member 4): involved in, IEA; ISO
- Slc3a1 (solute carrier family 3, member 1): involved in, IDA PMID:26739563
- Slc7a9 (solute carrier family 7 (cationic amino acid transporter, y+ system), member 9): involved in, ISS; IBA; IEA; ISO
